# hsa-miR-518c-3p

Organism: Homo sapiens
Source: ENCORI (starBase), predicted sites supported by Argonaute CLIP-seq

Targets (340):
AC012254.2, AC068831.6, ACTN4, ACTR2, ACVR1B, ACVR2A, ACVR2B, ADAM19, ADAMTS1, ADAT2, AHR, AHRR, AKAP11, AL049629.2, AL365205.1, ALDH1A3, ANK3, AP000944.5, AP1G1, APEX2, APLP2, APOD, APP, ARHGAP21, ARHGAP23,
ARHGAP5, ARPC2, ARRDC3, ATG16L1, ATP2B2, ATP6V1E1, ATPAF1, ATXN7L1, ATXN7L3, BACE2, BBX, BCL11A, BCL7A, BCL9L, BIRC5, BLCAP, BTBD3, C1orf198, C5orf15, CALY, CAMSAP2, CAV1, CAVIN2, CBFB, CBS,
CCND1, CCND2, CCNL2, CCNQ, CD59, CDC42EP2, CDCP1, CDH13, CDH2, CDK2AP1, CDKN2B, CHD1, CHMP4B, CHSY1, CIPC, CLCN5, CLIC4, COL5A1, CPEB4, CPSF6, CREB3L2, CSRP1, CTDSP2, CTPS1, CUX1,
CYFIP1, DAG1, DAP3, DCUN1D1, DDX6, DICER1, DLX1, DPP6, E2F3, EDN1, EGR1, EGR3, EIF1, EIF4EBP2, EIF4H, ERLEC1, ESRRA, ETNK1, EXOSC3, FAM43A, FBXO3, FEZ1, FKBP5, FLCN, FOXC1,
FOXK1, FRAT2, FRMD4A, FRMD6, FRS2, FSTL4, GID4, GIGYF1, GLCCI1, GM2A, GNAI2, GNG12, GOLPH3L, GORASP1, GOSR1, H2AZ2, HADH, HDHD2, HENMT1, HERPUD1, HIC2, HIPK1, HK1, HMGB1, HOXA3,
HOXA9, HOXC8, HS6ST2, HSDL1, HSPA12A, HSPG2, ICMT, IFITM2, IFITM3, INSR, IRAK2, JPT1, JUN, KANK2, KIF11, KLF3, KLHDC10, KPNA1, LAPTM4B, LAPTM5, LATS2, LCP1, LDLR, LMBRD2, LRP3,
LRP6, LTAP1, LTBP2, MAFG, MAP1B, MAP7D2, MAPK1, MAPK1IP1L, MARCKS, MAST3, MBP, MCAM, MED14, MEF2D, METTL2A, MIDEAS, MKI67, MLLT10, MPZL1, MTDH, MTPN, MYADM, NACC2, NAP1L1, NAT10,
NAV2, NCAPD3, NCEH1, NDRG3, NIBAN2, NID1, NKX2-2, NR1D2, NRGN, NRP2, NSD1, NUP43, OGT, PABIR2, PACS1, PALM2AKAP2, PANK1, PARD6B, PBRM1, PDCD6-AHRR, PDPK1, PGM2L1, PHACTR2, PHC3, PIGQ,
PIM3, PIP4K2A, PLXNA2, POLE3, POLR2M, POSTN, PPFIA1, PPP2R5C, PRC1, PSAP, PSME3, PTPRG, PTPRU, PURA, QDPR, QKI, QSER1, RAB11FIP1, RAB8B, RAC1, RANBP9, RBBP8, RBM8A, RCC2, RCOR1,
REPIN1, RHOA, RICTOR, RPS6KA2, RPS6KA3, RRN3, RTF2, RUNX2, SATB2, SEC16A, SEMA4D, SEPHS1, SEPTIN11, SETX, SH3PXD2B, SIAH2, SIRPA, SLC22A23, SLC39A9, SMCO4, SMIM30, SOCS4, SOCS5, SPPL2A, SPRYD3,
SPRYD7, SREK1IP1, SRP54, SRPRA, SRRM3, SRSF11, SSH1, SSH2, ST3GAL2, STARD7, STK4, STUB1, STX17, SUMO3, SUN1, SYNGR2, SYNJ1, SYNPO2L, SYT11, TAB3, TACC1, TBC1D10B, TBC1D20, TBC1D2B, TBL1X,
TCF3, TENM3, TENT5A, TENT5C, TGFBR3, TGOLN2, TICRR, TIRAP, TMBIM6, TMEM123, TMPPE, TNKS, TNRC6B, TNS1, TOLLIP, TOMM6, TOR1B, TP53, TP53INP1, TPM4, TRIB1, TRIM44, TSN, TSPO, UBE2G1,
UBE2I, UBL5, UCHL1, UPF1, UTP15, VAPB, VGLL4, VPS13C, WASF2, WASF3, WDR1, WIPI2, WIZ, WNK1, WTAP, YAP1, YLPM1, YME1L1, YTHDF1, YWHAG, ZBTB41, ZBTB7A, ZDHHC21, ZER1, ZFAND6,
ZFP36L1, ZFPM1, ZFX, ZHX1, ZMIZ1, ZNF106, ZNF25, ZNF264, ZNF282, ZNF317, ZNF430, ZNF445, ZNF460, ZNF711, ZNF91
